# establishment of cell polarity involved in ameboidal cell migration

Organism: Rattus norvegicus
Source: Gene Ontology annotations
Aspect: biological process
Evidence codes: IBA biological aspect of ancestor; ISO sequence orthology

The specification and formation of anisotropic intracellular organization that contributes to the self-propelled directed movement of an ameboid cell.

Genes annotated directly (3):
- Amot (angiomotin): acts upstream of or within, ISO | involved in, IBA
- Amotl2 (angiomotin like 2): involved in, IBA
- Amotl1 (angiomotin-like 1): acts upstream of or within, ISO | involved in, IBA

Identifier: GO:0003365
Parent terms: is a establishment of cell polarity; part of ameboidal-type cell migration
